Structure: muscle cell of abdominal 8 ventral oblique muscle 1
Species: Drosophila melanogaster
Database: Alliance of Genome Resources curated wild-type expression
Description: Any muscle cell (FBbt:00005074) that is part of some abdominal 8 ventral oblique muscle 1 (FBbt:00058758).
Identifier: FBbt:00000957
Synonyms: A8 VO1 cell
Parent terms: is a abdominal 8 ventral oblique muscle cell; is a muscle cell of ventral oblique muscle 1; part of abdominal 8 ventral oblique muscle 1

Genes expressed here (1):
- Ptx1 (Ptx1): (embryonic stage 16, in situ reporter) PMID:9431811
